MYLK2 (myosin light chain kinase 2)
Homo sapiens, PTMsigDB

Category: kinase substrate sites from in vitro kinase-to-phosphosite screens

Substrates and sites (28):
- ARHGAP21 (Rho GTPase activating protein 21): S442
- CAMK2G (calcium/calmodulin dependent protein kinase II gamma): T307
- CAMSAP2 (calmodulin regulated spectrin associated protein family member 2): S1286
- H1-10 (H1.10 linker histone): S2
- H7BZJ3: S1
- HNRNPK (heterogeneous nuclear ribonucleoprotein K): S393
- KPNA2 (karyopherin subunit alpha 2): S55
- LSR (lipolysis stimulated lipoprotein receptor): S337
- MCM2 (minichromosome maintenance complex component 2): S229
- METTL1 (methyltransferase 1, tRNA methylguanosine): S27
- MKI67 (marker of proliferation Ki-67): S1098
- MYLK2 (myosin light chain kinase 2): S143; S149; S151; S587; T103
- NELFE (negative elongation factor complex member E): S51
- NHSL3 (NHS like 3): S161; T162
- PA2G4 (proliferation-associated 2G4): T377
- PAWR (pro-apoptotic WT1 regulator): S162; T163
- PPP1R12A (protein phosphatase 1 regulatory subunit 12A): T637; T641
- PRDX6 (peroxiredoxin 6): S186
- PTGES3 (prostaglandin E synthase 3): S85
- RBM39 (RNA binding motif protein 39): S314
- RCC2 (regulator of chromosome condensation 2): S51
- RPSA (ribosomal protein SA): S2
- SHTN1 (shootin 1): S473
- SNX2 (sorting nexin 2): S119
- SPTBN1 (spectrin beta, non-erythrocytic 1): S2184
- TMEM237 (transmembrane protein 237): S41
- USP8 (ubiquitin specific peptidase 8): S718; S719
- VHL (von Hippel-Lindau tumor suppressor): S19
